Phenotype: Renovascular hypertension
Species: Homo sapiens
Database: Human Phenotype Ontology gene annotations
Description: The presence of hypertension related to stenosis of the renal artery.
Identifier: HP:0100817
Synonyms: Hypertension due to renal artery hyperplasia
Parent terms: is a Hypertension; is a Abnormal renal physiology

Genes with this phenotype in their diseases (28):
- VAC14 (VAC14 component of PIKFYVE complex): Yunis-Varon syndrome (ORPHA:3472, occasional)
- CLIP2 (CAP-Gly domain containing linker protein 2): Williams syndrome (ORPHA:904, frequent)
- GTF2IRD1 (GTF2I repeat domain containing 1): Williams syndrome (ORPHA:904, frequent)
- STX1A (syntaxin 1A): Williams syndrome (ORPHA:904, frequent)
- TBL2 (transducin beta like 2): Williams syndrome (ORPHA:904, frequent)
- ELN (elastin): Williams syndrome (ORPHA:904, frequent)
- FIG4 (FIG4 phosphoinositide 5-phosphatase): Yunis-Varon syndrome (ORPHA:3472, occasional)
- NCF1 (neutrophil cytosolic factor 1): Williams syndrome (ORPHA:904, frequent)
- ABCC6 (ATP binding cassette subfamily C member 6): Pseudoxanthoma elasticum (ORPHA:758, occasional); autosomal recessive inherited pseudoxanthoma elasticum (OMIM:264800, occasional)
- STAT1 (signal transducer and activator of transcription 1): STAT1-related autoimmune enteropathy and endocrinopathy-susceptibility to chronic infections syndrome (ORPHA:391487, frequent)
- YY1AP1 (YY1 associated protein 1): grange syndrome (OMIM:602531)
- GTF2I (general transcription factor IIi): Williams syndrome (ORPHA:904, frequent)
- METTL27 (methyltransferase like 27): Williams syndrome (ORPHA:904, frequent)
- VPS37D (VPS37D subunit of ESCRT-I): Williams syndrome (ORPHA:904, frequent)
- BUD23 (BUD23 rRNA methyltransferase and ribosome maturation factor): Williams syndrome (ORPHA:904, frequent)
- LIMK1 (LIM domain kinase 1): Williams syndrome (ORPHA:904, frequent)
- FKBP6 (FKBP prolyl isomerase family member 6 (inactive)): Williams syndrome (ORPHA:904, frequent)
- NF1 (neurofibromin 1): 17q11 microdeletion syndrome (ORPHA:97685, occasional)
- XYLT2 (xylosyltransferase 2): autosomal recessive inherited pseudoxanthoma elasticum (OMIM:264800, occasional)
- GTF2IRD2 (GTF2I repeat domain containing 2): Williams syndrome (ORPHA:904, frequent)
- BAZ1B (bromodomain adjacent to zinc finger domain 1B): Williams syndrome (ORPHA:904, frequent)
- RFC2 (replication factor C subunit 2): Williams syndrome (ORPHA:904, frequent)
- TMEM270 (transmembrane protein 270): Williams syndrome (ORPHA:904, frequent)
- EIF4H (eukaryotic translation initiation factor 4H): Williams syndrome (ORPHA:904, frequent)
- ENPP1 (ectonucleotide pyrophosphatase/phosphodiesterase 1): Pseudoxanthoma elasticum (ORPHA:758, occasional)
- XYLT1 (xylosyltransferase 1): autosomal recessive inherited pseudoxanthoma elasticum (OMIM:264800, occasional)
- DNAJC30 (DnaJ heat shock protein family (Hsp40) member C30): Williams syndrome (ORPHA:904, frequent)
- COL3A1 (collagen type III alpha 1 chain): Vascular Ehlers-Danlos syndrome (ORPHA:286, occasional)
